monocarboxylic acid metabolic process (GO:0032787)
Mus musculus, miEAA, GO Annotations indirect mature

microRNAs (1):
mmu-miR-320-3p
